Organism: Mus musculus
Source: miEAA, miRTarBase mature

microRNAs (14):
mmu-miR-1199-5p, mmu-miR-297b-3p, mmu-miR-329-3p, mmu-miR-362-3p, mmu-miR-466a-3p, mmu-miR-466d-3p, mmu-miR-466e-3p, mmu-miR-466f-3p, mmu-miR-466g, mmu-miR-466i-3p, mmu-miR-466m-3p, mmu-miR-466o-3p, mmu-miR-467g, mmu-miR-669f-3p

microRNA set: Oas3
